# Byzanthine arch palate

Organism: Homo sapiens
Source: DisGeNET, all sources
Class: Congenital Abnormality

Score 0.1 to 0.3 (496):
SATB2, FGFR1, SHOX, STAT3, TCOF1, ABL1, ACTA1, AEBP1, AKT1, BIN1, ANK1, APC, ABCC6, ARCN1, ATP6V1A, ATP6V1B2, ATP6V1E1, ATP7A, ATR, ATRX, BBS1, BMP2, BMP4, FOXL2, BRCA1,
BRAF, BRCA2, MYRF, TMEM258, CACNA1C, CBS, CD79A, CD79B, CDH11, CFL2, CHAT, CHRNA1, CHRNB1, CHRND, CHRNE, CHRNG, CLTC, CNTN1, COL6A1, COL6A2, COL6A3, COL11A1, COL12A1, COL13A1, COX6B1,
COX8A, COX10, CPT2, CREBBP, CSNK2A1, CTBP1, CTNNB1, CTNND2, DBH, DDX11, DHPS, DOCK3, DPAGT1, DVL1, DVL3, ECM1, EFNB1, MEGF8, EP300, ERCC4, EYA1, FANCA, FANCC, FANCD2, FANCE,
BPTF, FANCB, FANCF, FANCG, FBN1, FBN2, FGF8, FGFR2, FH, FLNA, FLNB, FUT8, GATA4, GBA1, GFPT1, GLE1, GNB1, HBA1, HBA2, HNRNPH2, HNRNPK, HNRNPU, HPGD, HRAS, HSD17B4,
HSPA9, HSPG2, IGBP1, IGF1R, IGHM, IGLL1, INSR, ITGA7, ANOS1, KCNH1, KCNJ2, KCNJ6, KCNQ1, KRAS, LAMB2, LIG4, LMNA, LRP4, SMAD3, MECP2, MID1, KMT2A, ALDH6A1, MTM1, MT-TE,
MT-TN, MT-TS1, MUSK, MYCN, MYH2, MYH3, MYH7, MYL1, MYL2, MYO9A, NEB, NEK1, NFIX, NOTCH2, NOTCH3, NRAS, DDR2, NUP88, ORC1, PAFAH1B1, PAH, PAK3, PAX1, PDE6D, ENPP1,
PEX1, PEX6, PEX10, PEX12, PEX13, PEX14, PGM3, PIGA, PIGH, PIK3CA, PIK3R1, PLAGL1, PLOD1, PMM2, EXOSC9, PPP1CB, PPP2CA, MAP2K1, MAP2K2, PSEN1, PTEN, PTPN11, PTPN14, PURA, PEX19,
PEX2, PEX5, RAD21, RAD51, RAD51C, RAF1, RAP1A, RAP1B, RAPSN, RASA2, RET, REV3L, RIT1, RPS6KA3, RPS19, RPS23, RRAS, RYR1, SC5D, SCN4A, SCO1, SDHB, SDHC, SDHD, SET,
SIM1, SIX1, SKI, SLC18A3, SLC25A1, SMARCB1, SMS, SNAP25, SNRPB, SON, SOS1, SOS2, SRY, VAMP1, TAF1, TAF6, MAP3K7, TBX1, TCF3, TFAP2A, TGFB3, TGFBR1, TGFBR2, TNNI2, TNNT3,
TPM2, TPM3, TRIO, TRPS1, TTN, TWIST1, SLC35A2, USH2A, KDM6A, WNT5A, WNT7A, XRCC2, YWHAE, PCGF2, MOGS, PDHX, KMT2D, MKKS, LZTR1, USP9X, RBM10, KDM5C, SMC1A, NAA10, LAGE3,
ARID1A, COLQ, CDC45, GNPAT, CUL4B, OFD1, PEX3, CNTNAP1, CASK, DCHS1, DNAH11, PEX11B, DPM2, AP1S2, HERC1, SEMA5A, SMC3, AP4M1, ARHGEF2, HACD1, CRLF1, TRIP12, TRIP4, PLAA, COG1,
RECQL4, PEX16, ECEL1, EIF2AK3, CHST3, PIGL, TBX4, POLR1C, PUM1, IFT140, KMT2B, FRMPD4, TMEM94, EIF4A3, ZBTB24, KIAA0753, RUSC2, SEC24D, MED12, SLC12A6, GNE, MAMLD1, FARSB, HUWE1, PQBP1,
ALG3, CD96, IRX5, ZMPSTE24, SPEG, APC2, KLHL41, TUBB3, MAD2L2, COG5, SEC23B, SEC23A, HYOU1, EBP, AP4B1, WDR4, CLP1, TLK2, AP4S1, ERLIN2, MRAS, FASTKD2, DHX30, RAB3GAP1, RAB18,
CEP152, CNOT1, TAB2, POGZ, PLXND1, EXOC6B, DDHD2, AGTPBP1, SMCHD1, OBSL1, SPECC1L, SIK3, GRIP1, AP4E1, TGDS, KAT6B, CLCF1, ATP6V0A2, PIGN, RAB3GAP2, NIPBL, SIN3A, SETBP1, TCTN3, FBXL3,
SLC17A5, PGAP2, SETD2, UBE2T, ANKRD11, BLNK, GMPPB, DSE, LRP12, PSAT1, EFEMP2, RRM2B, GEMIN4, NSDHL, YARS2, POLR1D, ZDHHC9, IER3IP1, TACO1, TMEM216, KCNK9, ACTL6B, PIGT, OTUD6B, RAB23,
MAP3K20, ADAM22, RIN2, PRMT7, TMCO1, PUS7, MAGEL2, NSUN2, PHIP, FANCL, MSTO1, RFWD3, SETD5, FANCI, ASXL2, OSGEP, PIGV, PEX26, TRMU, IFT122, LMBRD1, HDAC8, ZC4H2, KLHL7, LMOD3,
LRRC8A, FAM20C, CCDC47, HYMAI, NUP107, THOC2, SELENON, SNX14, GATAD2B, TBC1D24, ARID1B, WDR35, FANCM, EPG5, SPTBN4, MPP4, SLC5A7, PIEZO2, SMOC1, NSD1, UPF3B, CPLANE1, CCDC28B, EFL1, FAT4,
PALB2, PYROXD1, FRAS1, PUS1, ASXL3, SLC2A10, BRIP1, SLC10A7, BLTP1, UTP23, COA8, SLX4, MEGF10, MYPN, MYO18B, PIGO, ATAD1, ZNF341, WDR73, COX14, PIGY, SHANK3, ALG2, SCARF2, SLC39A13,
NEK9, G6PC3, PGAP3, TBCK, CHST14, TOE1, COX20, SP7, EARS2, B3GALT6, SYT2, TBC1D20, A2ML1, GSC, KCTD7, ESCO2, SPRED1, LGI4, AFG2A, ARX, ASXL1, ALG14, IBA57, FLCN, TUBB,
AK9, BRAT1, RNASEH1, STAC3, NALCN, CHAMP1, KANSL1, PIGW, UNC80, DOK7, SH3PXD2B, FAM149B1, FREM2, CTU2, KIF7, AGRN, MYMK, KBTBD13, PET100, KLLN, OCLN

Score below 0.1, mostly text-mined (1):
- PANK2 (pantothenate kinase 2)

UMLS: C0240635
